Gene set: Mouse Motor Cortex-cross-species cluster-Sncg+ GABAergic Neuron 3
Species: Mus musculus
Database: Enrichr library Azimuth 2023
Set type: marker genes of a cell type
Resource: https://azimuth.hubmapconsortium.org/

Genes (9):
- Rgs12 (regulator of G-protein signaling 12)
- Npas1 (neuronal PAS domain protein 1)
- Ppp2r2b (protein phosphatase 2, regulatory subunit B, beta)
- Nell1 (NEL-like 1)
- Sncg (synuclein, gamma)
- Igf1 (insulin-like growth factor 1)
- Pcdh9 (protocadherin 9)
- Megf10 (multiple EGF-like-domains 10)
- Spock1 (sparc/osteonectin, cwcv and kazal-like domains proteoglycan 1)
